Organism: Schizosaccharomyces pombe
Source: PomBase single-locus phenotype annotations

Genes whose perturbation gives this phenotype (3):
- eti1 (protein eti1): eti1delta (deletion, microscopy) PMID:24755092
- wis1 (mitogen-activated protein kinase kinase Wis1): wis1delta (deletion, microscopy) PMID:32071154
- cpn1 (caprin): cpn1-R6A (amino_acid_mutation, Not assayed or wild type, microscopy) PMID:40063661

Phenotype: normal protein localization to cytoplasmic stress granule
A cell phenotype observed in the vegetative growth phase of the life cycle in which the localization of a protein to cytoplasmic stress granules is normal (i.e. indistinguishable from wild type).
Identifier: FYPO:0004024
Synonyms: normal protein localisation to cytoplasmic stress granule; normal protein localization to cytoplasmic stress granule during vegetative growth; normal protein localization to stress granule
Parent terms: is a normal protein localization to cytoplasm
